# vesicle cytoskeletal trafficking

Organism: Mus musculus
Source: Gene Ontology annotations
Aspect: biological process
Evidence codes: IBA biological aspect of ancestor; IMP mutant phenotype; ISO sequence orthology; ISS sequence or structural similarity

The directed movement of a vesicle along a cytoskeletal fiber such as a microtubule or and actin filament, mediated by motor proteins.

Genes annotated directly (2):
- Ccdc186 (coiled-coil domain containing 186): acts upstream of or within, IMP PMID:27293546 | involved in, IBA
- F8a (factor 8-associated gene A): involved in, ISS; IBA; ISO

Further genes annotated to more specific terms (55):
Actn4 Ap3b1 Ap3b2 Ap3d1 Ap3m1 Ap3m2 Ap3s1 Ap3s2 Bicdl1 Bicdl2 Bloc1s1 Bloc1s2 Bloc1s3 Bloc1s4 Bloc1s5 Bloc1s6 Cln3 Dtnbp1 Dync1i1 Fnbp1l Fyco1 Hap1 Htt Kif13a Kif13b
Kif16b Kif1a Kif1b Kif1c Kif28 Kif5a Kif5b Kif5c Kifc1 Kifc2 Madd Map2k1 Myo1c Myo5a Myrip Nde1 Ndel1 Pafah1b1 Ppfia2 Prkcz Rab1a Rasgrp1 Snapin Sybu Syt4
Tanc2 Trak1 Trim46 Vamp7 Wasl

Identifier: GO:0099518
Synonyms: cytoskeletal fiber-based vesicle localization; vesicle cytoskeletal transport
Parent terms: is a cytoskeleton-dependent intracellular transport; is a establishment of vesicle localization
Child terms with annotated genes: vesicle transport along actin filament (6); vesicle transport along microtubule (46); synaptic vesicle cytoskeletal transport (19); dense core granule cytoskeletal transport (9)
